Organism: Sus scrofa
Source: Gene Ontology annotations
Aspect: biological process
Evidence codes: IEA electronic annotation

Genes annotated directly (2):
- PMS2: involved in, IEA
- MLH1 (mutL homolog 1): involved in, IEA

GO term: meiotic mismatch repair
A system for the identification and correction of base-base mismatches, small insertion-deletion loops, and regions of heterology that are present in duplex DNA formed with strands from two recombining molecules. Correction of the mismatch can result in non-Mendelian segregation of alleles following meiosis.
Identifier: GO:0000710
Parent terms: is a mismatch repair; is a meiosis I cell cycle process
